# ARHGAP35 (Rho GTPase activating protein 35)

Organism: Homo sapiens
Source: ChEA3 tissue library, lymphatic
Content: genes co-expressed with the factor in samples of this tissue

Co-expressed genes (300):
C6orf132, UBE4B, RP5-926E3.1, AC005033.6, YIPF6, TTC39A, ZBTB39, EIF4EBP2, GNPTAB, CDH6, RAB3D, MIGA1, KCNS1, PDZD8, KIF1B, SORT1, ATP11A, CFTRP1, IGF1R, AREL1, RP4-700A9.1, RP13-619I2.2, CTD-2266L18.1, PHAF1, RP11-539E17.3,
AC013410.2, RPRD2, UBAP2L, RAB25, AC006262.11, LMTK2, LRRN1, AP3S2, CBX5, MTF1, CMTM4, ABHD12B, HIPK2, AC098592.7, ABCA13, RP11-129G17.2, PROM1, NATP, AVL9, AC135999.2, CDH12, SLC44A4, LNX2, GSK3B, RP3-389A20.5,
SIX4, RNF24, CRIPTOP6, SCNN1A, DNM3, MBTPS2, AC000111.4, PRR14L, RP11-312A15.1, CALB1, CP, TOP3A, VN1R92P, VAPB, MUC1, RP11-822P1.1, ATP1A1, KLHL2P1, MAGI3, UBAP2, TMEM97P2, PDHX, ATP6V0A4, TMEM170B, GALK2,
LCLAT1, RPS3P1, USP9X, CCNJ, C14orf132, PUM1, PIK3R3, MUC16, CXCL17, CTB-56J15.1, IMPA2, EPCAM, MYO5B, XPR1, RP11-431K24.2, PCDHA11, TCAF1P1, TRIM29, ARNT2, ASB1, GNRHR2, SLC7A1, RARB, RP11-710N8.3, RP11-212P7.1,
WFDC2, YPEL5P1, TMPRSS4, PANK3, PDZK1IP1, NEXMIF, RCOR1, IGFL1P1, BTBD7, EFL1P1, UTP14C, AC069368.3, ZMYM2, SNURF, PHACTR3, RP11-514O12.4, TGFBR1, ESYT3, PLEKHS1, ZNF106, MAGT1, ELOCP21, CAPN13, RP11-320J16.1, MEGF8,
KIF1A, PLCE1, HOXB9, KIAA0232, ERMP1, TAF9BP1, HSPD1P21, TSPAN1, VN1R21P, SLC49A4, ZNF627, VTCN1, GMNC, OR11L1, FOXK1, OR5BE1P, EIF4A2, CLDN10, PLEKHB2, MTND4P29, OR5AW1P, SSR1, RP4-735N21.1, RP1-76C18.1, RP11-136G2.1,
MTCYBP15, TBC1D16, BASP1P1, RP11-401G5.1, ARHGAP32, TMEM107, SCD5, GRB7, LYPD2, RP11-303G3.9, ATP2C1, CCAR1, KLK5, RP11-191A15.1, ERBB2, ERCC6, FPR2, APOL1, PI3, C1orf210, MACIR, EVI5, GNL3, KB-288A10.17, PPARA,
OR4G11P, FAT2, CCDC125, MUC4, LCN2, NUS1P2, SMIM22, AQP5, RP11-507K12.1, RP11-424M22.1, FTH1P5, SLC35E1, AP000949.1, RP11-719K4.3, SLPI, CEACAM7, GJB3, CEACAM5, FOXR1, CEACAM6, LYZL1, RP11-48O20.5, MISP, SERPINB3, PPP1R1B,
RO60, PHACTR4, BCL2L1, GPRC5A, AOC1, IBA57, KRTAP2-1, RP11-15J23.1, KIF3A, CLCC1, TAF1D, EEF1A1P5, SIAE, PIGCP2, CYP51A1P2, DLG5, ATP6V1B1, EIF4A1P5, RP11-305O4.2, CCDC6, GAPVD1, RP11-98H4.1, ITGB1P1, SLC30A6, RP11-690D19.4,
PRR15, PPP2R3A, AC006960.5, KIAA0753, TRBV21OR9-2, RP11-680G24.4, GLB1L2, SEC16A, SLC9A2, LAMB3, PCDHB8, RP11-1042B17.4, S100A2, SNRPGP7, CDH26, RP1-154J13.2, MTAPP1, KIF21A, ZNF93, ERN2, NOP58, SCGB1A1, KDF1, ATP6V0E1P4, RASEF,
CLASP1, CTD-2377D24.2, MTCO1P12, PLPP2, MCUR1, CTD-2571E19.3, PICK1, AP1G1, OR4A9P, PPP1R14C, WASL, ZNF652, CDC5L, SERINC5, MTATP6P31, KIF16B, FHIP1A, BPIFA1, ASB18, CIMIP1, POU2F1, SYP, RLIM, CTD-2127O16.2, IGF2R,
SOAT1, AGGF1P7, RBMX, PFKFB2, NAA50, TFAP2C, SAMD12, UCK2, AC018696.4, CH17-333M13.2, MTPAP, SCGB2A1, SPECC1, AGBL3, MAVS, DEFB106A, RP11-175P13.3, ST6GALNAC1, ESRP1, GDPD1, DEFB136, MTCO2P12, PROM2, RRAGD, RP11-22K10.1
